Organism: Homo sapiens
Source: Harmonizome dataset Pathway Commons Protein-Protein Interactions
Set type: interacting protein
Association: protein-protein associations from low-throughput or high-throughput protein-protein interaction data
Measurement: association by data aggregation

Genes (15):
- ABCC2 (ATP binding cassette subfamily C member 2)
- ATP6V1B1 (ATPase H+ transporting V1 subunit B1)
- ATP6V1D (ATPase H+ transporting V1 subunit D)
- ATP6V1E1 (ATPase H+ transporting V1 subunit E1)
- DDX28 (DEAD-box helicase 28)
- ERLEC1 (endoplasmic reticulum lectin 1)
- EWSR1 (EWS RNA binding protein 1)
- HNF4A (hepatocyte nuclear factor 4 alpha)
- KCNK1 (potassium two pore domain channel subfamily K member 1)
- RPS15 (ribosomal protein S15)
- RPS18 (ribosomal protein S18)
- SLC30A5 (solute carrier family 30 member 5)
- TERF1 (telomeric repeat binding factor 1)
- UBC (ubiquitin C)
- VAPA (VAMP associated protein A)

Gene list: TCIRG1
T-cell, immune regulator 1, ATPase, H+ transporting, lysosomal V0 subunit A3. Through alternate splicing, this gene encodes two proteins with similarity to subunits of the vacuolar ATPase (V-ATPase) but the encoded proteins seem to have different functions. V-ATPase is a multisubunit enzyme that mediates acidification of eukaryotic intracellular organelles. V-ATPase dependent organelle acidification is necessary for such intracellular processes as protein sorting, zymogen activation, and receptor-mediated endocytosis. V-ATPase is comprised of a cytosolic V1 domain and a transmembrane V0 domain. Mutations in this gene are associated with infantile malignant osteopetrosis. [provided by RefSeq, Jul 2008] (NCBI Entrez Gene Database, 10312)
Link: http://www.ncbi.nlm.nih.gov/gene/10312
